Organism: Homo sapiens
Source: Harmonizome dataset TargetScan Predicted Conserved microRNA Targets
Set type: microRNA
Association: target gene-microRNA associations predicted using conserved miRNA seed sequences
Measurement: association by computational motif search

Genes (248):
PSMD10, OSTM1, PPARA, SRPX2, WNT11, SHC3, TTC28, MSI2, NWD1, TMEM35A, NECAP1, ABT1, ENTPD7, AKIRIN1, TMEM106A, VPS25, ULK2, PAQR7, ATP2B2, SEPTIN6, ADAM12, POLM, TACC1, UBE2W, TTC9,
TUB, NYX, PLEKHG3, URM1, PPP3CB, COL6A3, KCTD5, CDK6, LACC1, FNDC5, CDCP2, NOX4, CLIP2, SCAMP5, RAB36, SLC35E4, RTL9, IER2, DGKE, FBXO6, TMIE, WASL, CDRT4, ADCY1, HOGA1,
NEO1, SESN2, EDC3, TAF1, PPM1L, TBKBP1, RBPJL, FURIN, POLR2F, LARP1, SV2B, MUC5B, RACGAP1, ERGIC1, NFE2L1, NDST2, KANSL1L, TFAP2E, CALR, MAP3K13, BSN, GAPVD1, FAXDC2, FAXC, FOXP1,
FAT3, GSE1, NIPBL, SAP30L, SOX13, RRBP1, CEP350, MICAL3, MOCS1, UTP25, UCN2, KCTD21, TEX261, MLEC, MEAF6, SNHG28, FOXE1, RAB3B, SLC35F6, SUPT16H, TBC1D1, TTC7A, SEMA3G, SEMA4G, NRM,
CISD3, ELAVL1, EPHA5, NECTIN2, NAA25, SEC14L5, SLC25A38, RNF8, ISM2, VMA12, ABHD2, ARHGAP5, SPATS2L, PKM, UBQLN4, PTPN3, MPIG6B, DLX6, ZIC4, HOXD13, CBX5, ALX4, UQCC1, TVP23C-CDRT4, KDM5A,
GALM, GLG1, ZNF362, CXCR3, IGF2BP3, CD72, PTP4A2, IGSF1, OPN4, KSR2, NOS1, ACTN4, PADI2, RAB22A, IP6K1, CDC50B, BTBD18, CADM3, EBF1, FZD8, HID1, CCSER2, JMJD7, SLC35F1, CHP2,
SFXN5, ZHX3, ADAMTS10, GSPT1, ZNF664, RAB5B, STX1B, KIF1C, DTX1, OTUD5, UBE2Q1, PDAP1, CLLU1, C22orf46P, ANKRD52, CNGB1, FBXO41, CSNK1D, TGIF2, OSBPL5, INPP5K, UBAP1, SLC6A9, ADCY5, TMEM184B,
SLIT1, CHRM1, PACS1, CBFA2T2, CRTAP, CNNM3, HAP1, DIP2B, TMEM164, FAM219B, MTURN, JAG2, IL21R, ATXN7L3, C16orf54, ALDOA, NEURL1B, RMND5A, FMN1, FKBP4, KCTD11, EMP2, FHIP2B, TNRC6B, CACNA1C,
DMTN, CHD2, CYTH1, PALD1, ARPP19, ARFIP2, FGFR3, NCKIPSD, AQP2, CIITA, RNF41, KIF3B, MACC1, TRIB3, DIRAS1, ZNF398, GNG7, PPP1R16B, ZKSCAN8, SEC62, ANK1, DDX6, IRAG1, DCLK1, CADM4,
BAZ2A, NCOA3, EFHD2, PARM1, IGF2BP2, SRRM3, ENAH, CD59, SHISA6, PLCG1, HIPK2, CPLX3, PRR14L, ZFTA, LIN28A, NTN1, TRABD2B, MTMR3, FAIM2, ZBTB47, MEF2D, LIF, CPLX2

Gene list: hsa-miR-3116
Link: http://www.targetscan.org/cgi-bin/targetscan/vert_70/targetscan.cgi?mirg=hsa-miR-3116
